hindlimb digit 4 phalanx
Mus musculus, Alliance of Genome Resources curated wild-type expression

Identifier: EMAPA:19130
Parent terms: is a hindlimb phalanx; part of hindlimb digit 4
Aspect: anatomical structure

Genes expressed here (156):
- Tgfbi: (TS23, RNA in situ) PMID:21267068
- Kcnmb4: (TS23, RNA in situ) PMID:21267068
- Tmem50b: (TS23, RNA in situ) PMID:21267068
- Runx3: (TS23, RNA in situ) PMID:21267068
- Bmp3: (TS23, RNA in situ) PMID:21267068
- Dbx2: (TS23, RNA in situ) PMID:21267068
- Slc35e3: (TS23, RNA in situ) PMID:21267068
- Sorbs2: (TS23, RNA in situ) PMID:21267068
- Mir485: (TS23, RNA in situ) PMID:21267068
- Fmod: (TS23, RNA in situ) PMID:21267068
- Stard3nl: (TS23, RNA in situ) PMID:21267068
- Slc7a3: (TS23, RNA in situ) PMID:21267068
- Hsd17b4: (TS23, RNA in situ) PMID:21267068
- Mir300: (TS23, RNA in situ) PMID:21267068
- Abtb2: (TS23, RNA in situ) PMID:21267068
- Haus4: (TS23, RNA in situ) PMID:21267068
- Tox: (TS23, RNA in situ) PMID:21267068
- Grin3a: (TS23, RNA in situ) PMID:21267068
- Cdkl4: (TS23, RNA in situ) PMID:21267068
- Mettl22: (TS23, RNA in situ) PMID:21267068
- Cdh13: (TS23, RNA in situ) PMID:21267068
- Serpine2: (TS23, RNA in situ) PMID:21267068
- Ptch1: (TS23, RNA in situ) PMID:21267068
- Foxp2: (TS23, RNA in situ) PMID:21267068
- Jun: (TS23, RNA in situ) PMID:21267068
- Erg: (TS23, RNA in situ) PMID:21267068
- Ccn2 (cellular communication network factor 2): (TS23, RNA in situ) PMID:21267068
- Scrg1: (TS23, RNA in situ) PMID:21267068
- Slc44a1: (TS23, RNA in situ) PMID:21267068
- Ncmap: (TS23, RNA in situ) PMID:21267068
- Col27a1: (TS23, RNA in situ) PMID:21267068
- Scn5a: (TS23, RNA in situ) PMID:21267068
- Lpar4: (TS23, RNA in situ) PMID:21267068
- Lars1: (TS23, RNA in situ) PMID:21267068
- Copb1: (TS23, RNA in situ) PMID:21267068
- Col9a1: (TS23, RNA in situ) PMID:21267068
- Fsd2: (TS23, RNA in situ) PMID:21267068
- Zfp469: (TS23, RNA in situ) PMID:21267068
- Hes1 (hes family bHLH transcription factor 1): (TS23, RNA in situ) PMID:21267068
- Peli2: (TS23, RNA in situ) PMID:21267068
- Por: (TS23, RNA in situ) PMID:21267068
- Nog: (TS23, RNA in situ) PMID:21267068
- Mycl (Mycl proto-oncogene, bHLH transcription factor): (TS23, RNA in situ) PMID:21267068
- Smoc1: (TS23, RNA in situ) PMID:21267068
- Mapk8ip2: (TS23, RNA in situ) PMID:21267068
- Sult1c2: (TS23, RNA in situ) PMID:21267068
- Pamr1: (TS23, RNA in situ) PMID:21267068
- Efnb1: (TS23, RNA in situ) PMID:21267068
- Marchf2: (TS23, RNA in situ) PMID:21267068
- Supt16: (TS23, RNA in situ) PMID:21267068
- Daam2: (TS23, RNA in situ) PMID:21267068
- Zim1: (TS23, RNA in situ) PMID:21267068
- Zc3h18: (TS23, RNA in situ) PMID:21267068
- Serinc5: (TS23, RNA in situ) PMID:21267068
- Cthrc1: (TS23, RNA in situ) PMID:21267068
- Asb4: (TS23, RNA in situ) PMID:21267068
- Fry: (TS23, RNA in situ) PMID:21267068
- Zc3h7a: (TS23, RNA in situ) PMID:21267068
- H2-T22: (TS23, RNA in situ) PMID:21267068
- Matn3: (TS23, RNA in situ) PMID:21267068
- Jdp2: (TS23, RNA in situ) PMID:21267068
- Runx2: (TS23, RNA in situ) PMID:21267068
- Pou3f3: (TS23, RNA in situ) PMID:21267068
- Clcn2: (TS23, RNA in situ) PMID:21267068
- Nans: (TS23, RNA in situ) PMID:21267068
- Gli1: (TS23, RNA in situ) PMID:21267068
- Clca3a1: (TS23, RNA in situ) PMID:21267068
- Caly: (TS23, RNA in situ) PMID:21267068
- Lmbrd2: (TS23, RNA in situ) PMID:21267068
- Crispld1: (TS23, RNA in situ) PMID:21267068
- Hmga2: (TS23, RNA in situ) PMID:21267068
- Robo1: (TS23, RNA in situ) PMID:21267068
- Foxq1: (TS23, RNA in situ) PMID:21267068
- Col10a1: (TS23, RNA in situ) PMID:21267068
- Flnb: (TS23, RNA in situ) PMID:21267068
- Acot6: (TS23, RNA in situ) PMID:21267068
- Ndrg2: (TS23, RNA in situ) PMID:21267068
- Camkv: (TS23, RNA in situ) PMID:21267068
- Runx1: (TS23, RNA in situ) PMID:21267068
- Wscd2: (TS23, RNA in situ) PMID:21267068
- Mir34b: (TS23, RNA in situ) PMID:21267068
- Eme1: (TS23, RNA in situ) PMID:21267068
- Fzd9: (TS23, RNA in situ) PMID:21267068
- Gale: (TS23, RNA in situ) PMID:21267068
- Sox4: (TS23, RNA in situ) PMID:21267068
- Tcf7l2: (TS23, RNA in situ) PMID:21267068
- Cenps: (TS23, RNA in situ) PMID:21267068
- Foxf2: (TS23, RNA in situ) PMID:21267068
- Wwp2: (TS23, RNA in situ) PMID:21267068
- Egfr (epidermal growth factor receptor): (TS23, RNA in situ) PMID:21267068
- Pcsk6 (proprotein convertase subtilisin/kexin type 6): (TS23, RNA in situ) PMID:21267068
- Plekhb1: (TS23, RNA in situ) PMID:21267068
- Mir292: (TS23, RNA in situ) PMID:21267068
- Slc27a1: (TS23, RNA in situ) PMID:21267068
- Ihh: (TS23, RNA in situ) PMID:21267068
- Rimklb: (TS23, RNA in situ) PMID:21267068
- E330013P04Rik: (TS23, RNA in situ) PMID:21267068
- Tcam1 (testicular cell adhesion molecule 1): (TS23, RNA in situ) PMID:21267068
- Col4a6: (TS23, RNA in situ) PMID:21267068
- Grin2a: (TS23, RNA in situ) PMID:21267068
- Mir350: (TS23, RNA in situ) PMID:21267068
- Esx1: (TS23, RNA in situ) PMID:21267068
- Phf14: (TS23, RNA in situ) PMID:21267068
- Pth1r: (TS23, RNA in situ) PMID:21267068
- Epha7: (TS23, RNA in situ) PMID:21267068
- Fat3 (FAT atypical cadherin 3): (TS23, RNA in situ) PMID:21267068
- Slc29a1: (TS23, RNA in situ) PMID:21267068
- Bcl9l: (TS23, RNA in situ) PMID:21267068
- Creb5: (TS23, RNA in situ) PMID:21267068
- Gm5648: (TS23, RNA in situ) PMID:21267068
- Fgfrl1: (TS23, RNA in situ) PMID:21267068
- Tle2: (TS23, RNA in situ) PMID:21267068
- Mir770: (TS23, RNA in situ) PMID:21267068
- Tnmd: (TS23, RNA in situ) PMID:21267068
- Foxc2: (TS23, RNA in situ) PMID:21267068
- Ism1: (TS23, RNA in situ) PMID:21267068
- Scx: (TS23, RNA in situ) PMID:21267068
- Fbln2: (TS23, RNA in situ) PMID:21267068
- Epb41l1: (TS23, RNA in situ) PMID:21267068
- Cmtm5: (TS23, RNA in situ) PMID:21267068
- Stat3: (TS23, RNA in situ) PMID:21267068
- Spmip6: (TS23, RNA in situ) PMID:21267068
- Fkbp9: (TS23, RNA in situ) PMID:21267068
- Col2a1 (collagen, type II, alpha 1): (TS23, RNA in situ) PMID:21267068
- Itgb8 (integrin beta 8): (TS23, RNA in situ) PMID:21267068
- Osr1: (TS23, RNA in situ) PMID:21267068
- Prickle1 (prickle planar cell polarity protein 1): (TS23, RNA in situ) PMID:21267068
- Hs6st2 (heparan sulfate 6-O-sulfotransferase 2): (TS23, RNA in situ) PMID:21267068
- Disp1: (TS23, RNA in situ) PMID:21267068
- Btbd3: (TS23, RNA in situ) PMID:21267068
- Uhrf1: (TS23, RNA in situ) PMID:21267068
- Mir140: (TS23, RNA in situ) PMID:21267068
- Mia: (TS23, RNA in situ) PMID:21267068
- Slc38a2: (TS23, RNA in situ) PMID:21267068
- Cspg4: (TS23, RNA in situ) PMID:21267068
- Chad: (TS23, RNA in situ) PMID:21267068
- Kcnmb1: (TS23, RNA in situ) PMID:21267068
- Hand2: (TS23, RNA in situ) PMID:21267068
- Cytl1: (TS23, RNA in situ) PMID:21267068
- Itpr3: (TS23, RNA in situ) PMID:21267068
- Irx1: (TS23, RNA in situ) PMID:21267068
- Brpf3: (TS23, RNA in situ) PMID:21267068
- Pdzrn4: (TS23, RNA in situ) PMID:21267068
- Klk7: (TS23, RNA in situ) PMID:21267068
- Ier5l: (TS23, RNA in situ) PMID:21267068
- Cebpz: (TS23, RNA in situ) PMID:21267068
- Pcdh11x: (TS23, RNA in situ) PMID:21267068
- Plcg2 (phospholipase C, gamma 2): (TS23, RNA in situ) PMID:21267068
- Emx2: (TS23, RNA in situ) PMID:21267068
- Cit (citron): (TS23, RNA in situ) PMID:21267068
- Enpp2: (TS23, RNA in situ) PMID:21267068
- Emp3: (TS23, RNA in situ) PMID:21267068
- Fibin: (TS23, RNA in situ) PMID:21267068
- Hoxa13 (homeobox A13): (TS23, RNA in situ) PMID:21267068
- Trmt10c: (TS23, RNA in situ) PMID:21267068
- Gli3: (TS23, RNA in situ) PMID:21267068
